Transcription factor: ARNTL2 (basic helix-loop-helix ARNT like 2)
Species: Homo sapiens
Database: ChEA3 tissue library, innate immunity
Content: genes co-expressed with the factor in samples of this tissue

Co-expressed genes (300):
NUB1, CD274, LAMP3, BIRC3, ITPRIPL2, MTHFD2, RFTN1, CASP7, L3MBTL4, CFLAR, PRRG4, CBLN3, UBE2Z, SMCO2, PNRC1, GPR157, SLCO5A1, CD80, ETV3, PVR, LAD1, TANK, ZBTB38, NIBAN1, LY75,
ANTXR2, ARAP2, CYTH1, MYO1G, DEPP1, ZDHHC18, SAMSN1, IDO1, EDEM1, RAP2C, GRAMD1A, RAB8B, CSF2RB, DENND1B, GLS, C5orf15, MMP25, CD86, CD83, RASGRP1, NRP2, H6PD, TDRD7, TGFA, HAPLN3,
SPPL2A, APOL6, RFFL, PLA1A, FSCN1, ADAM19, PLAGL1, EHHADH, ZNFX1, PDCD1LG2, TRAFD1, IL4I1, CCL22, DAPP1, NECAP2, PSTPIP2, MREG, ANKRD33B, CASZ1, N4BP1, BIRC2, TRAF1, IL4R, EDARADD, IL10RA,
RASSF4, NR4A3, C17orf58, KLF5, SRGN, CYLD, SINHCAF, SOCS2, CMTM6, TAP2, RNF19B, GBP4, ARHGEF11, CDYL2, CD40, ACOT9, POGLUT1, SIAH2, MCOLN2, PARP14, TNFAIP2, RELB, TTYH2, GBP1, PPP1R3D,
IL15RA, STK4, CLIC2, GCH1, WDR86, PPTC7, TOMM34, TBC1D22B, CSF2RA, IER5, XRN1, BATF3, FUT4, SLC41A2, TOR1B, MAP3K13, WHAMM, NBN, DENND5A, DSE, RP11-757O6.6, PARP12, GRINA, JAK2, GBP3,
TAP1, RIPK2, TXN, DTX3L, ADPGK, ZBED10P, TFG, STAT5A, IFIH1, AC234582.1, TNFSF13B, CYP27B1, ABI1, IL13RA1, APOL1, BTG1, NET1, IRF1, CLIC4, TBC1D13, PPP1R18, JADE2, MUC1, RELA, GKN3P,
SBNO2, PPP1R15B, TMEM123, CNOT10, CCL17, GORAB, VOPP1, ANXA3, FBXO6, LAP3, ST8SIA4, IL32, ANO9, FBXL3, BLTP3A, TRPA1, CFB, SLC6A12, IL6ST, CD44, ARHGAP10, TBC1D17, IRF2, TICAM2, DPP9,
TMEM41A, DHX58, PRPF38AP2, RNF213, EBI3, ABRAXAS2, ARHGAP31, EEF1AKMT3, CREBL2, HBP1, ABCA5, HLA-F, HOMEZ, SCN11A, SPG11, REL, MYO1C, ARSB, NFKB1, IGSF8, ST3GAL1, GK, MAPK11, N4BP2L1, PTGER4,
C19orf12, BTN2A1, EXOC3L4, GADD45A, VRK2, LAMB3, TNFAIP3, NFKB2, TMCC2, JAK1, ELF4, ZNF620, ST3GAL2, RBBP9, SPRED2, AP000351.13, MICB, AMBRA1, CGAS, RHOF, CYTIP, ABTB2, GBP1P1, FNBP1, PTGIR,
LYPD3, PTPRJ, XAF1, MAT2B, STOM, EPSTI1, TMPRSS13, LACTB, IL1R1, KCNN1, MST1R, SEMA7A, RBM43, AGPAT3, CCNYL1, EHF, YPEL5, CNTLN, KYNU, APOL3, IL12B, BAZ1A, RHBDF2, SLAMF7, MOV10,
AUH, STK26, SYNPO2, HPRT1, DNAJB6, NABP1, CRLF2, CXCL11, SNX11, UBD, SPINT2, FNDC3B, CDC42SE1, BCL2L1, HELZ2, SLC2A6, GAB2, NDE1, CMTR1, AQP9, TRADD, CXCL10, STAT5B, GPD2, PML,
MAP3K14, CCDC71L, GP1BA, MVP, TNFRSF11B, PARP9, HMGN2P46, UGP2, LRRC61, CRYBG1, TBK1, IL7R, B4GALT5, NFIL3, LIMK2, RAB29, LRRC32, ELOVL7, HSH2D, STAT3, SMURF1, CISH, RAB43, CYP4Z1, WARS1
